Set: HAUS8
Species: Homo sapiens
Database: Harmonizome dataset Pathway Commons Protein-Protein Interactions
Description: HAUS augmin-like complex, subunit 8. HAUS8 is 1 of 8 subunits of the 390-kD human augmin complex, or HAUS complex. The augmin complex was first identified in Drosophila, and its name comes from the Latin verb 'augmentare,' meaning 'to increase.' The augmin complex is a microtubule-binding complex involved in microtubule generation within the mitotic spindle and is vital to mitotic spindle assembly (Goshima et al., 2008 [PubMed 18443220]; Uehara et al., 2009 [PubMed 19369198]).[supplied by OMIM, Jun 2010] (NCBI Entrez Gene Database, 93323)
Link: http://www.ncbi.nlm.nih.gov/gene/93323
Set type: interacting protein
Association: protein-protein associations from low-throughput or high-throughput protein-protein interaction data
Measurement: association by data aggregation

Genes (62):
TUBG2, PRRC1, BSG, GNAT2, HAUS5, TUBG1, TRIM28, PCM1, GNAI3, HAUS6, SSBP1, PLK1, GCN1, ERCC6L, APP, STXBP4, NSUN2, RBM7, GNAT1, CYC1, TOPBP1, ALDH18A1, BORA, KNSTRN, SPAG9,
SUMO1, HAUS7, PTMS, CEP97, NRF1, TPM1, TRIOBP, GNAI1, HAUS3, GNAS, WDCP, GNB2, HAUS1, LRRFIP2, SLX4, GNB1, UBC, RAI14, GNAI2, GNAL, RANBP2, RANGAP1, GNAO1, SPAG5, KIF24,
HAUS4, NEDD1, GNB4, HAUS2, TACC2, RGPD8, BICD2, GNAT3, BEGAIN, YBX3, RCN1, NUP214
